Organism: Homo sapiens
Source: Human Phenotype Ontology gene annotations

Genes with this phenotype in their diseases (87):
- ABCC9 (ATP binding cassette subfamily C member 9): hypertrichotic osteochondrodysplasia Cantu type (OMIM:239850)
- ACAN (aggrecan): short stature and advanced bone age, with or without early-onset osteoarthritis and/or osteochondritis dissecans (OMIM:165800, very rare)
- ADNP (activity dependent neuroprotector homeobox): Helsmoortel-Van der Aa syndrome (ORPHA:404448, very rare); ADNP-related multiple congenital anomalies - intellectual disability - autism spectrum disorder (OMIM:615873, 1/10)
- ALDH6A1 (aldehyde dehydrogenase 6 family member A1): methylmalonate semialdehyde dehydrogenase deficiency (OMIM:614105, 1/1)
- ASPH (aspartate beta-hydroxylase): facial dysmorphism-lens dislocation-anterior segment abnormalities-spontaneous filtering blebs syndrome (OMIM:601552, 2/4)
- ATXN7L3 (ataxin 7 like 3): Harel-Tora neurodevelopmental syndrome (OMIM:621377, 1/1)
- BCOR (BCL6 corepressor): microphthalmia, syndromic 2 (OMIM:300166, 2/3)
- BMP2 (bone morphogenetic protein 2): brachydactyly type A2 (OMIM:112600)
- BMPR1B (bone morphogenetic protein receptor type 1B): brachydactyly type A2 (OMIM:112600)
- BPTF (bromodomain PHD finger transcription factor): neurodevelopmental disorder with dysmorphic facies and distal limb anomalies (OMIM:617755, 5/10)
- C2CD3 (C2 domain containing 3 centriole elongation regulator): orofaciodigital syndrome type 14 (OMIM:615948, 2/2); Orofaciodigital syndrome type 14 (ORPHA:434179, frequent)
- CACHD1 (cache domain containing 1): Davis-Wells syndrome (OMIM:621566, 1/6)
- CCDC22 (CCC complex scaffolding subunit CCDC22): Ritscher-Schinzel syndrome 2 (OMIM:300963, 2/2)
- CDK10 (cyclin dependent kinase 10): Al Kaissi syndrome (OMIM:617694, 2/9)
- CHST11 (carbohydrate sulfotransferase 11): osteochondrodysplasia, brachydactyly, and overlapping malformed digits (OMIM:618167, 3/10)
- COL2A1 (collagen type II alpha 1 chain): Spondyloperipheral dysplasia-short ulna syndrome (ORPHA:1856, occasional)
- CREBBP (CREB binding lysine acetyltransferase): Rubinstein-Taybi syndrome due to 16p13.3 microdeletion (ORPHA:353281, frequent); Rubinstein-Taybi syndrome due to CREBBP mutations (OMIM:180849, 15/16); Rubinstein-Taybi syndrome due to CREBBP mutations (ORPHA:353277, very frequent); 1 more
- CSNK2A1 (casein kinase 2 alpha 1): Okur-Chung neurodevelopmental syndrome (OMIM:617062, 1/5)
- DLX5 (distal-less homeobox 5): split hand-foot malformation 1 (OMIM:183600)
- DNM1L (dynamin 1L): encephalopathy, lethal, due to defective mitochondrial peroxisomal fission 1 (OMIM:614388, 1/1)
- DVL1 (dishevelled segment polarity protein 1): autosomal dominant Robinow syndrome 2 (OMIM:616331, 9/11)
- EBP (EBP cholestenol delta-isomerase): MEND syndrome (ORPHA:401973, frequent); MEND syndrome (OMIM:300960, 1/1)
- EFNB1 (ephrin B1): craniofrontonasal syndrome (OMIM:304110)
- EP300 (EP300 lysine acetyltransferase): Rubinstein-Taybi syndrome due to EP300 haploinsufficiency (ORPHA:353284, very frequent); Rubinstein-Taybi syndrome due to CREBBP mutations (OMIM:180849, 15/16); Rubinstein-Taybi syndrome due to EP300 haploinsufficiency (OMIM:613684, 8/12)
- FGF9 (fibroblast growth factor 9): multiple synostoses syndrome 3 (OMIM:612961, very rare)
- FGFR1 (fibroblast growth factor receptor 1): Jackson-Weiss syndrome (OMIM:123150); Pfeiffer syndrome (OMIM:101600)
- FGFR2 (fibroblast growth factor receptor 2): LADD syndrome 1 (OMIM:149730); Jackson-Weiss syndrome (OMIM:123150); Pfeiffer syndrome (OMIM:101600); 1 more
- FGFR3 (fibroblast growth factor receptor 3): Muenke syndrome (OMIM:602849, 45/104)
- FLNA (filamin A): FG Syndrome 2 (OMIM:300321); otopalatodigital syndrome type 2 (OMIM:304120); otopalatodigital syndrome type 1 (OMIM:311300)
- GATA6 (GATA binding protein 6): conotruncal heart malformations (OMIM:217095)
- GDF5 (growth differentiation factor 5): brachydactyly type A2 (OMIM:112600)
- GJA5 (gap junction protein alpha 5): chromosome 1q21.1 deletion syndrome (OMIM:612474, 1/21)
- GJA8 (gap junction protein alpha 8): chromosome 1q21.1 deletion syndrome (OMIM:612474, 1/21)
- GLI3 (GLI family zinc finger 3): Greig cephalopolysyndactyly syndrome (OMIM:175700, 16/25); polydactyly, postaxial, type A1 (OMIM:174200, 6/6)
- GPC4 (glypican 4): Keipert syndrome (OMIM:301026, 7/9)
- HIVEP2 (HIVEP zinc finger 2): intellectual developmental disorder, autosomal dominant 43 (OMIM:616977, 1/6)
- HNRNPR (heterogeneous nuclear ribonucleoprotein R): neurodevelopmental disorder with dysmorphic facies and skeletal and brain abnormalities (OMIM:620073, 3/4)
- HOXA13 (homeobox A13): hand-foot-genital syndrome (OMIM:140000, 1/1)
- HOXD13 (homeobox D13): synpolydactyly type 1 (OMIM:186000)
- HYAL2 (hyaluronidase 2): Muggenthaler-Chowdhury-Chioza syndrome (OMIM:621063, 2/2)
- IL11RA (interleukin 11 receptor subunit alpha): craniosynostosis and dental anomalies (OMIM:614188, 4/4)
- KCNH1 (potassium voltage-gated channel subfamily H member 1): Temple-Baraitser syndrome (OMIM:611816)
- KIAA0753 (KIAA0753): orofaciodigital syndrome XV (OMIM:617127, 1/1)
- KMT2B (lysine methyltransferase 2B): intellectual developmental disorder, autosomal dominant 68 (OMIM:619934, 1/1)
- KMT2D (lysine methyltransferase 2D): choanal atresia-athelia-hypothyroidism-delayed puberty-short stature syndrome (OMIM:620186, 1/9)
- LBR (lamin B receptor): regressive spondylometaphyseal dysplasia (OMIM:618019, 1/2)
- LRP4 (LDL receptor related protein 4): Cenani-Lenz syndactyly syndrome (OMIM:212780, 1/12)
- MARK2 (microtubule affinity regulating kinase 2): autosomal dominant intellectual developmental disorder 76 (OMIM:621285, 1/27)
- MED12 (mediator complex subunit 12): FG syndrome 1 (OMIM:305450, 7/7)
- MEIS2 (Meis homeobox 2): cardiac malformation, cleft lip/palate, microcephaly, and digital anomalies (OMIM:600987)
- NAA10 (N-alpha-acetyltransferase 10, NatA catalytic subunit): Ogden syndrome (OMIM:300855, 1/8); Ogden syndrome (ORPHA:276432, frequent)
- NBAS (NBAS subunit of NRZ tethering complex): short stature-optic atrophy-Pelger-Huët anomaly syndrome (OMIM:614800, 26/34)
- NEK1 (NIMA related kinase 1): Orofaciodigital syndrome type 2 (ORPHA:2751, frequent)
- NKX2-5 (NK2 homeobox 5): conotruncal heart malformations (OMIM:217095)
- NKX2-6 (NK2 homeobox 6): conotruncal heart malformations (OMIM:217095)
- NOG (noggin): Stapes Ankylosis with Broad Thumbs and Toes (OMIM:184460, very frequent)
- NPR2 (natriuretic peptide receptor 2): tall stature-scoliosis-macrodactyly of the great toes syndrome (OMIM:615923, 1/1)
- NXN (nucleoredoxin): robinow syndrome, autosomal recessive 2 (OMIM:618529, 3/3)
- PDE4D (phosphodiesterase 4D): PDE4D haploinsufficiency syndrome (ORPHA:439822, very frequent)
- PIGO (phosphatidylinositol glycan anchor biosynthesis class O): hyperphosphatasia with impaired intellectual development syndrome 2 (OMIM:614749, 3/3)
- PPP2R1A (protein phosphatase 2 scaffold subunit Aalpha): Houge-Janssens syndrome 2 (OMIM:616362, 1/3); Houge-Janssens syndrome type 2 (ORPHA:457284, occasional)
- PUF60 (poly(U) binding splicing factor 60): Intellectual disability-cardiac anomalies-short stature-joint laxity syndrome (ORPHA:508498, occasional)
- PYCR2 (pyrroline-5-carboxylate reductase 2): PYCR2-related microcephaly-progressive leukoencephalopathy (ORPHA:481152, occasional)
- RHOA (ras homolog family member A): ectodermal dysplasia with facial dysmorphism and acral, ocular, and brain anomalies (OMIM:618727, 2/7)
- RNU5B-1 (RNA, U5B small nuclear 1): neurodevelopmental disorder with seizures and joint laxity (OMIM:621302, 1/4)
- ROR2 (ROR family WNT receptor 2): autosomal recessive Robinow syndrome (OMIM:268310, 8/17)
- SATB2 (SATB homeobox 2): SATB2-associated syndrome due to a chromosomal rearrangement (ORPHA:251028, occasional)
- SCNM1 (sodium channel modifier 1): orofaciodigital syndrome 19 (OMIM:620107, 3/4)
- SETBP1 (SET binding protein 1): intellectual developmental disorder, autosomal dominant 29 (OMIM:616078, 2/6)
- SF3B4 (splicing factor 3b subunit 4): Nager acrofacial dysostosis (OMIM:154400)
- SIAH1 (siah E3 ubiquitin protein ligase 1): Buratti-Harel syndrome (OMIM:619314, 2/5)
- SLC13A1 (solute carrier family 13 member 1): hyposulfatemia with skeletal dysplasia (OMIM:621654, 2/2)
- SLC6A1 (solute carrier family 6 member 1): Proximal 3p25.3 microdeletion syndrome (ORPHA:435638, occasional)
- SLC6A11 (solute carrier family 6 member 11): Proximal 3p25.3 microdeletion syndrome (ORPHA:435638, occasional)
- SMC1A (structural maintenance of chromosomes 1A): developmental and epileptic encephalopathy, 85, with or without midline brain defects (OMIM:301044, 1/10)
- SUMF1 (sulfatase modifying factor 1): mucosulfatidosis (OMIM:272200)
- TAF6 (TATA-box binding protein associated factor 6): Alazami-Yuan syndrome (OMIM:617126, 3/4)
- TBX1 (T-box transcription factor 1): conotruncal heart malformations (OMIM:217095)
- TNNT3 (troponin T3, fast skeletal type): arthrogryposis, distal, type 2B2 (OMIM:618435)
- TRPM3 (transient receptor potential cation channel subfamily M member 3): neurodevelopmental disorder with hypotonia, dysmorphic facies, and skeletal anomalies, with or without seizures (OMIM:620224, 1/7)
- TWIST1 (twist family bHLH transcription factor 1): Robinow-Sorauf syndrome (OMIM:180750, 2/2)
- UBAP2L (ubiquitin associated protein 2 like): neurodevelopmental disorder with impaired language, behavioral abnormalities, and dysmorphic facies (OMIM:620494, 2/2)
- UBE2A (ubiquitin conjugating enzyme E2 A): intellectual developmental disorder, X-linked, syndromic, Nascimento type (OMIM:300860, 5/5)
- USP9X (ubiquitin specific peptidase 9 X-linked): intellectual developmental disorder, X-linked 99 (OMIM:300919, 1/5)
- WDPCP (WD repeat containing planar cell polarity effector): heart defect - tongue hamartoma - polysyndactyly syndrome (OMIM:217085, 1/1)
- ZEB2 (zinc finger E-box binding homeobox 2): Mowat-Wilson syndrome due to a ZEB2 point mutation (ORPHA:261552, occasional); Mowat-Wilson syndrome due to monosomy 2q22 (ORPHA:261537, occasional)
- ZMIZ1 (zinc finger MIZ-type containing 1): neurodevelopmental disorder with dysmorphic facies and distal skeletal anomalies (OMIM:618659)

Phenotype: Broad hallux
Visible increase in width of the hallux without an increase in the dorso-ventral dimension.
Identifier: HP:0010055
Synonyms: Abnormally broad great toes; Broad big toe; Broad great toe; Broad great toes; Broad halluces; Wide big toe
Parent terms: is a Broad toe; is a Abnormal hallux morphology
Child terms with annotated genes: Broad distal hallux (2)
